congenital bilateral absence of vas deferens
Rattus norvegicus, Alliance of Genome Resources disease annotations

A male infertility that is characterized by bilateral absence of the vas deferens resulting in obstroctive azoospermia and male infertility.

Identifier: DOID:0111862
Synonyms: absence of vas deferens; absent vasa; CAVD; CBAVD; congenital absence of vas deferens; congenital aplasia of vas deferens
Parent terms: is a X-linked monogenic disease; is a physical disorder; is a azoospermia
Child terms with annotated genes: X-linked congenital bilateral absence of vas deferens (1); autosomal recessive congenital bilateral absence of vas deferens (1)
Evidence codes: IEA electronic annotation; IMP mutant phenotype

Associated genes (1):
- Cftr (CF transmembrane conductance regulator): implicated, IMP (Cftr<em1Sage>) PMID:24608905; IMP PMID:24608905 | implicated via orthology, IEA based on CFTR (Hsa)

Further genes annotated to more specific terms (1):
Adgrg2
